# iloprost

Organism: Homo sapiens
Source: Harmonizome dataset Guide to Pharmacology Chemical Ligands of Receptors
Set type: ligand (chemical)
Association: receptor-ligand (chemical) associations by expert curation
Measurement: association by literature curation

Genes (8):
- PTGDR (prostaglandin D2 receptor)
- PTGER2 (prostaglandin E receptor 2)
- PTGFR (prostaglandin F receptor)
- TBXA2R (thromboxane A2 receptor)
- PTGER4 (prostaglandin E receptor 4)
- PTGER3 (prostaglandin E receptor 3)
- PTGER1 (prostaglandin E receptor 1)
- PTGIR (prostaglandin I2 receptor)

Link: http://www.guidetopharmacology.org/GRAC/LigandDisplayForward?ligandId=1895
